Kinase: ErbB3 (erb-b2 receptor tyrosine kinase 3)
Species: Homo sapiens
Database: KEA3, NetworKIN library
Content: substrates predicted by NetworKIN

Predicted substrates (50):
ADAM17 AKT1 AR ARHGEF7 BIRC6 C17orf75 CBL CCND1 CD82 CDC42 CDK5 CDKN1B EGF EGFR ERBB2 ERBB3 ERBB4 ERRFI1 ESR1 ESR2 GAB2 GLE1 GRB2 HDAC2 HSP90AA1
IL6ST ITGB4 JAK2 LAMA2 LAMA4 LAMC2 LRIG1 MAP2K1 MARCHF7 MTOR PIK3C2A PIK3CA PIK3CB PIK3CD PIK3R1 PIP5K1C PLBD1 PTEN PTK2B PTK6 SH2B3 SOS1 STAT3 STAT5A USP8
